# Cancer-associated fibroblast, Skin

Organism: Homo sapiens
Source: CellMarker 2.0
Tissue: Skin
Condition: normal

Marker genes (5):
- DPP4 (dipeptidyl peptidase 4): experiment (PMID 33413690)
- FAP (fibroblast activation protein alpha): experiment (PMID 33413690)
- YAP1 (Yes1 associated transcriptional regulator): reported as YAP; review (PMID 30816343)
- COL11A1 (collagen type XI alpha 1 chain): experiment (PMID 33413690)
- Osteopontin: review (PMID 30816343)

Papers: Biological heterogeneity and versatility of cancer-associated fibroblasts in the tumor microenvironment. Oncogene 2019 (PMID 30816343) | Human cutaneous neurofibroma matrisome revealed by single-cell RNA sequencing. Acta neuropathologica communications 2021 (PMID 33413690)
